Compound: PD217551
Species: Homo sapiens
Database: Probes & Drugs

Targets (5):
- CA1 (carbonic anhydrase 1): biochemical pActivity 6.61
- CA12 (carbonic anhydrase 12): biochemical pActivity 7.87
- CA2 (carbonic anhydrase 2): biochemical pActivity 7.64
- CA7 (carbonic anhydrase 7): biochemical pActivity 8.02
- CA9 (carbonic anhydrase 9): biochemical pActivity 8.09
